Gene list: Stereocilium
Species: Homo sapiens
Database: Harmonizome dataset COMPARTMENTS Text-mining Protein Localization Evidence Scores 2025
Description: An actin-based protrusion from the apical surface of auditory and vestibular hair cells. Bundles of stereocilia act as mechanosensory organelles. (Gene Ontology, GO_0032420)
Link: http://amigo.geneontology.org/amigo/term/GO:0032420
Set type: cellular component
Association: protein-cellular component associations from automated text-mining of biomedical literature
Measurement: association by text-mining

Genes (1000):
CDH23, MYO7A, PCDH15, WHRN, MYO15A, USH1C, TMC1, ESPN, TMC2, LHFPL5, ATOH1, ADGRV1, USH1G, POU4F3, CIB2, MYO3A, STRC, TRIOBP, MYO6, USH2A, PDZD7, EPS8, SLC26A5, CLRN1, TPRN,
TMIE, TECTA, TECTB, OTOG, GJB2, MYO3B, EPS8L2, ESPNL, OTOF, GRXCR2, FSCN1, MYH14, CEACAM16, FSCN2, KCNQ4, OCM, GPSM2, TWF2, CLIC5, PLS1, CTBP2, OTOGL, GRXCR1, ACTG1, MYH15,
SLC26A4, LOXHD1, RDX, PTPRQ, MYO7B, CDH17, CLIC6, BAIAP2L2, GFI1, RIPOR2, SLC17A8, VANGL2, PRICKLE2, PRICKLE4, VEZT, PAX2, ANKS4B, PRICKLE3, CELSR1, EZR, CLRN2, OCM2, CDHR2, OTOA, GJB6,
PRICKLE1, CDHR5, PJVK, GNAI3, MYO10, TMPRSS3, ATP2B4, SMPX, ELMOD1, MYO1A, STT3A, MORN4, VANGL1, PIEZO2, EYA1, BARHL1, MSN, SOX2, CACNA1D, EPB41, ELMOD3, CALM3, CLDN14, ILDR1, IFT88,
DVL1, COCH, SIX1, CALML4, CALML3, CALML6, CALML5, CALB2, FZD6, NEUROG1, OC90, DIAPH1, XIRP2, DIAPH3, DVL2, PLS3, EYA4, GPR156, DNAH8, PCDH11X, POU3F4, MYH9, PVALB, MYO1H, GIPC3,
EMX2, ANKRD24, ATP2B1, FOXG1, CAPZB, CIB3, TMC3, LMO7, JAG1, TWF1, TMPRSS4, MSRB3, CHRNA9, PTK7, MCOLN3, KIF3A, TSPEAR, MYO5A, CHRNA10, VPS72, CALB1, GJB3, COL11A2, TOX4, TBC1D24,
ZAN, CABP2, KCNE1, EPS8L3, CELSR2, FBF1, SPTBN1, LGR5, MYRIP, EPS8L1, CLDN9, CIB1, FZD9, MYH6, HES5, CFL2, KCNQ1, GSN, CCDC88C, TMOD4, CDC42, NEUROD1, PPP1R18, OSBPL2, NHERF2,
NTF3, CTNNB1, KNCN, MYO5B, CDKN1B, SCIN, FOXI1, FAT4, MYO1B, BMP4, FSCN3, WNT5A, TMC4, GIPC1, KCNJ10, ALMS1, TMC8, ATP8B1, VASP, SHH, NHERF1, TRPV4, DOCK4, ISL1, LMX1A,
PKHD1L1, FGF8, OTOL1, RPGRIP1L, BDNF, PKD1, BAIAP2L1, SRRM4, COBL, P2RX2, WDPCP, CASP3, CAPZA1, WFS1, CATSPER2, NOX3, MINAR2, PFN4, SCRIB, PFN3, GATA3, TJP1, DSTN, TRPA1, OTOP1,
RHOA, KCNMA1, INVS, DAB2, KLHL18, FZR1, MYO5C, DVL3, OTOS, SLC7A14, GAPDH, KCNA10, AQP9, FBXO2, NPTN, PFN1, RFX3, MYO1F, KCNA3, MYH10, INSC, ARL13B, PAX8, DAAM1, TIMCC,
ANKRD6, SOX10, CCDC50, FGF10, PIEZO1, RFX1, SFSWAP, FGFR3, CAPZA2, MYH7B, LFNG, PLEK, LHX3, CRYM, BAIAP2, PKD2L1, EGF, BBS4, ANXA4, PLEK2, WDR1, IFT20, MARVELD2, CELSR3, POU4F1,
SRRM3, CEP290, MYO15B, LHFPL6, JAG2, RBM24, ZPLD1, TCF15, TRIM8, ELMOD2, RPGR, TMC5, DLX5, SRC, FGF3, FN1, GBX2, CALM2, LLGL1, SLC12A2, CCDC27, GRIA2, CACNG2, DCHS1, MYO1E,
GSDME, PXDNL, RIPOR3, PRKD2, WAS, NEFH, WNT11, CHD7, COL9A1, CD164L2, CARMIL1, TRIM77, UBR3, MYH3, SKOR2, ITGA8, CIB4, NHLH1, SLC1A3, SMAD9, LRTOMT, SPTAN1, ADGRG2, CLIC4, RYK,
CCDC154, FGF20, INSM1, CCER2, CD2, KCNK2, TRPV1, EPB41L1, AGR3, TRPC4, ATP6V1B1, CALM1, CEP250, RIPOR1, AKT1, PROX1, ASIC2, GIPC2, FEN1, FLNA, TRPC3, NECTIN3, CDKN2D, FZD7, KCNJ13,
LGALS4, TRMU, FLNB, ARHGEF6, CLIC1, MYH2, BBS1, TBX2, GRHL2, FCHSD2, BMP7, TUB, SYNJ2, TMEM63B, SLC9A3, ADCY1, SLC12A7, MYC, OFD1, ANO1, BRICD5, DCHS2, ATP2B3, OTOR, CNGA4,
CLDN11, FGF9, FZD1, FZD2, CTSC, RABIF, ATP8A2, SLC4A7, POTEF, KCNJ16, GLI3, FOXJ1, SDF4, KLHDC7B, HOMER2, AQP7, GLB1, ARSG, RPE65, DCDC2, LMTK2, FMNL3, DMXL2, OTX2, CILK1,
DYNC2H1, BSND, PALS1, LRP2, FGF17, PLSCR5, KCNK4, TGFB1, TUBB3, MICAL1, CFTR, MTPN, HOXB1, FGF4, FGF16, PCARE, PMEPA1, TMC6, FGF18, TBL1X, RNASE10, FGF22, FGF5, TMEM132E, TRIM64,
CLRN3, ADCY6, CLIC2, CPLANE1, HEY1, RGS19, FGF6, NPHP1, CNGA3, ALDH1A3, FJX1, JUN, SMOX, DLL1, FLNC, RHOC, ACTN4, NTRK2, AHI1, DICER1, MYH1, ARMH1, MYO9B, GLI1, GRAMD2B,
FGF7, CC2D2A, MYH7, RPGRIP1, ADGRG5, CDH2, COL11A1, OTX1, LNX1, SNAP25, WNT3A, PDE6B, ACTN1, RAB8A, GH2, TP53, CROCC, WDSUB1, TMEM128, STOML3, MACF1, TLN2, LRRC4C, SPAG6, KCNK10,
ZYX, ANK1, S100G, HEY2, PAX3, TULP1, C1QL1, CNKSR3, VCL, CYCS, OR52A1, CCDC192, MYO1D, TLN1, PLP1, GJB4, CASP9, DIAPH2, SYNGAP1, SOX9, EGFLAM, IGF1, BBS2, UBE3B, KIF20B,
IFT140, CDHR1, ARHGAP12, MYO9A, S100A6, FZD4, IKZF2, TIGD1, NID1, NTRK3, MCOLN2, PAX6, DOCK1, EFR3A, SH2D6, IQCB1, WDR35, RIMS3, ACTC1, SNX16, WASL, IFT27, MISP, SLC9A9, STRIP2,
TRIP11, TMOD1, GRID2IP, MKS1, IFT172, TRPC6, PARD3, NF2, SLC12A6, CDC14A, TMSB4X, KCNA1, FGFR1, HARS1, EPB41L2, GPRASP2, PITPNM1, DLG1, INS, MAF, EDN3, COL4A5, ELAVL3, GLRX, CBY1,
CEP78, RAC2, DNER, MSX1, PCNT, LRRC52, STK10, STK26, RBPJ, NDP, ST3GAL5, SLCO6A1, EGFR, OTOP2, NR2C2AP, DNTT, TJP2, FRZB, GPX5, PKD2L2, ARL2, WNT4, FAT3, LRP5, KCNC1,
DNAH5, PARD6B, HPRT1, DLX3, DCDC2B, CETN2, S100A1, HOMER3, TOM1, SPTBN5, ASIC4, TULP3, NECTIN1, CRABP1, MYO19, PCP4, LOX, ARL5C, NES, HNF1A, ELMO1, WNT7A, GSK3B, CCDC39, FOXI3,
MAPK3, METTL13, ANK2, AMPH, CNTNAP1, CHRDL1, TMEM67, ACTG2, HMX3, ST8SIA3, WNT2B, AXIN2, GPX2, COL4A6, SLC17A7, PCDH20, DNAH11, GDNF, SLITRK6, TPM3, GPR26, CNGA2, ETV4, MLPH, CDC50A,
CASP8, DLX6, LUZP2, RAB11A, ACTN3, FCHSD1, HBEGF, ADGRL1, BCL2, COL2A1, KCNQ5, SYP, WNT1, CETN1, ASIC5, HSPA4, FOS, GRM7, RNF7, LIMA1, SLC4A8, KCNC2, NPHP3, NDUFA6, PTCH1,
SEMA3D, MYO18A, TTC8, GJA1, ADGRA1, ATP1A3, AIFM1, IQGAP1, MCIDAS, UTRN, ANKRA2, HEYL, ARL3, GAP43, ASIC3, PHGDH, MCOLN1, RIMS2, HYDIN, CORO7-PAM16, MOSMO, COL9A3, TRPV2, PLAT, FMNL2,
MTOR, ESRP1, TRPC1, UTS2B, MYCN, INTU, PLEKHO2, LIMK2, LHFPL3, BIN1, SMURF2, DNM3, ATOH7, TRPV6, SORCS2, SLC52A3, GATD3, NEDD9, GPX6, DKK1, TNF, CDC16, PCDH10, KCNC3, WNT9B,
FRMPD1, NOTCH3, HMGA2, PDE6C, SLC1A1, PKD1L3, BAZ1B, ABHD12, NSD2, MANF, CDKN3, ARHGAP1, B9D1, TRPM7, WNT9A, SAXO2, KRT76, CEP164, GPX8, CTBP1, MFNG, HOMER1, ESR1, TUBA4A, GPX7,
ASCL1, STK32A, KCNQ3, USP6, KRT5, NPHP4, TES, FRMPD2, TIMM8A, KCNH7, SNX9, PDE6A, CYP26C1, FZD8, CDH4, PXDN, DACT1, NEK8, CTTN, EYS, PODXL, STARD10, PLCXD3, CCP110, LMX1B,
FGFR2, S1PR2, STK24, AK1, UBOX5, STX3, SOX3, TTR, ADGRG6, PKD1L1, HCN3, CFAP126, TTC21B, KCNMB1, TNNC2, TMOD2, CTNND1, TMC7, DMD, RSPO1, TRIM35, GPX3, GRK1, CACNB3, TRPV3,
SPMIP8, WDR19, ADD1, ARK2C, RBL2, EPCAM, SOD1, TMEM237, CYP26B1, AQP5, EPHA4, RFX2, UNC45B, NTRK1, GFI1B, KCNJ2, ZPR1, ABI1, TBCC, MPP3, GSTM1, KIAA0586, TMOD3, VWF, OR7A10,
WNT6, ATP6V0A4, TYRP1, PTPRH, CHURC1, GNAO1, HCLS1, PIK3CG, WNT3, KCNJ9, ATP1B1, KIFAP3, NEB, PEX5L, CDH13, ACBD7, TRPM4, PTK2, CLSTN1, STK11, KCNK1, DBN1, NUBP2, EMG1, ENTPD8,
PALS2, LINC02610, NTF4, CNTLN, AK8, CNGB1, CDH15, RIMBP2, NEXN, ADGRA3, CERKL, PPP1R17, SERPINE2, PLXNA2, SIX4, GFAP, SLC22A14, RAB15, PIK3CB, PIK3CA, CDC50B, ABCA4, CACNA1E, SDCCAG8, EDNRB,
DTNA, GSDMA, OR2T5, FMNL1, ODR4, LGR6, IL1B, SOBP, KCNH8, LOC102724023, ANO4, ANK3, GTPBP3, TRIP10, CCDC40, MYO1G, NOTCH1, CCDC146, UCN, ACTN2, NTPCR, ESRRB, NPHS1, FOXS1, CFAP298,
ENTPD3, NOG, SH3RF2, GSR, SYNE4, MATN4, PRPS1L1, MCHR1, ADCY5, LYPD1, GRIK3, IFT80, PACSIN2, LOXL3, GJB1, TXN2, TMEM231, PKHD1, CAMSAP3, ILDR2, KCNQ2, RNF157, LHFPL2, GRM8, USP53,
CNGB3, FGF13, ANXA13, SVIL, ADGRD1, NUMA1, ADGRB2, ANKRD31, CA2, CNN2, RFLNB, TRPV5, AQP3, ANXA5, BAZ1A, XIRP1, PLLP, H3-4, SLC18A3, GLI2, NGFR, CFAP57, MYO18B, CCND1, BBS9,
RSPH9, TFAP2A, CD44, GRK7, ARF4, DNAAF11, BARHL2, NOTCH2, POU5F1, FAT2, SLC4A1, TRPC5, EVL, KCNK9, PPIP5K1, THRB, RAB3IP, MAPRE2, ADGRA2, KCNK3, FUZ, DKK3, LIMK1, CAPRIN1, SLC17A6,
HES6, LRBA, PFN2, HDAC6, H3C13, USP6NL, BBS7, CHST15, NGF, WNT8A, ELSPBP1, CDH20, TRPM3, ARHGAP23, ARHGEF19, COL4A3, ATG5, IFT52, GDF7, RHBDD3, PRKD1, H3C7, SLC26A9, TUBB2A, RASD2,
H3-3B, FAM76B, FAT1, ZMYND10, LGR4, DYSF, MAPK8, FOXO3, MOCOS, H3-5, H3-7, INSR, DKK2, ATP1A4, LCA5, ADD3, EPYC, KCNB1, MITF, MEIS2, WNT7B, CEP41, ADD2, ADGRL2, SFRP2
